# nuclear estrogen receptor activity (GO:0030284)

Organism: Mus musculus
Source: miEAA, GO Annotations indirect mature

microRNAs (6):
- mmu-miR-125b-1-3p
- mmu-miR-216a-5p
- mmu-miR-30e-5p
- mmu-miR-503-5p
- mmu-miR-758-3p
- mmu-miR-760-5p
